Organism: Homo sapiens
Source: DSigDB
Evidence: PubChem bioassay activity

Targets (1):
- TDP1 (tyrosyl-DNA phosphodiesterase 1): Potency 18.8375 uM

Compound: Darifenacin hydrobromide
